Compound: INDORAMIN
Species: Homo sapiens
Database: DSigDB
Evidence: PubChem bioassay activity

Targets (2):
- DRD3 (dopamine receptor D3)
- DRD1 (dopamine receptor D1)
